positive regulation of metanephric ureteric bud development
Mus musculus, Gene Ontology annotations

Any process that activates or increases the frequency, rate or extent of metanephric ureteric bud development.

Identifier: GO:2001076
Parent terms: is a positive regulation of developmental process; is a regulation of metanephric ureteric bud development
Regulates: positively regulates metanephric part of ureteric bud development
Aspect: biological process
Evidence codes: IMP mutant phenotype

Genes annotated directly (1):
- Wt1 (WT1 transcription factor): involved in, IMP PMID:8395349
